# FARNESYLTHIOACETIC ACID

Organism: Homo sapiens
Source: Probes & Drugs

Targets (5):
- FTL (ferritin light chain): biochemical pActivity 4.55
- MAPT (microtubule associated protein tau): biochemical pActivity 4.65
- RORC (RAR related orphan receptor C): biochemical pActivity 4.93
- STE14: biochemical pActivity 5.34
- TRPA1 (transient receptor potential cation channel subfamily A member 1): cellular pActivity 4.05
